Gene set: TG(15:0/18:2(9Z,12Z)/18:2(9Z,12Z))[iso3]
Species: Homo sapiens
Database: Harmonizome dataset HMDB Metabolites of Enzymes
Link: http://www.hmdb.ca/metabolites/HMDB11711
Set type: metabolite
Association: protein-metabolite associations by manual literature curation
Measurement: association by literature curation

Genes (26):
PNLIPRP2 MTTP PLB1 PNLIPRP1 CES1 LIPG DGAT2 DGAT1 APOC2 PNPLA3 PNPLA2 MOGAT2 GPAT3 MOGAT3 LPL PNLIPRP3 MGLL LIPE PNPLA4 MOGAT1 LIPF LIPC P4HB PLIN4 CEL
PNLIP
